dimethylarginine transmembrane transporter activity
Sus scrofa, Gene Ontology annotations

Enables the transfer of dimethylarginine from one side of a membrane to the other.

Identifier: GO:7770027
Parent terms: is a transmembrane transporter activity
Aspect: molecular function
Evidence codes: IEA electronic annotation

Genes annotated directly (1):
- SLC25A45 (solute carrier family 25 member 45): enables, IEA
